Organism: Homo sapiens
Source: Harmonizome dataset Pathway Commons Protein-Protein Interactions
Set type: interacting protein
Association: protein-protein associations from low-throughput or high-throughput protein-protein interaction data
Measurement: association by data aggregation

Genes (1):
NTS

Set: NTSR2
neurotensin receptor 2. The protein encoded by this gene belongs to the G protein-coupled receptor family that activate a phosphatidylinositol-calcium second messenger system. Binding and pharmacological studies demonstrate that this receptor binds neurotensin as well as several other ligands already described for neurotensin NT1 receptor. However, unlike NT1 receptor, this gene recognizes, with high affinity, levocabastine, a histamine H1 receptor antagonist previously shown to compete with neurotensin for low-affinity binding sites in brain. These activities suggest that this receptor may be of physiological importance and that a natural agonist for the receptor may exist. [provided by RefSeq, Jul 2008] (NCBI Entrez Gene Database, 23620)
Link: http://www.ncbi.nlm.nih.gov/gene/23620
